Gene list: JHUEM-7
Species: Homo sapiens
Database: Enrichr library DepMap WG CRISPR Screens Broad CellLines 2019
Set type: genes whose CRISPR knockout reduces the fitness of a cancer cell line
Resource: https://depmap.org/

Genes (407):
AAAS, ABCG1, ABHD13, ABT1, ACD, ACOT12, ACTG1, ADAT3, ADNP, ADSS2, AGAP2, AGO1, AKR7A3, ALDOC, AMBRA1, AMD1, ANKRD11, ANKRD17, ANKS6, AP1G2, APC, APRT, ARFGAP2, ARHGEF11, ARHGEF33,
ARID2, ARMC5, ARMC6, ASF1A, ASF1B, ASH1L, ATMIN, ATP6V0D1, ATXN7L3, B3GNT4, BBLN, BCCIP, BCDIN3D, BICDL2, BLTP2, BORCS8, BRAT1, BRD2, BRD8, BTAF1, BTF3, C19orf25, C8orf33, CAMLG, CAND1,
CAPS, CARM1, CASC3, CATSPERD, CCDC106, CCDC137, CCDC78, CCDC93, CCNE1, CCNL2, CCP110, CD151, CD2BP2, CDC25A, CDH15, CDH5, CDK12, CDK5RAP2, CEACAM6, CEND1, CENPF, CENPU, CEP135, CEP152, CEP55,
CEP68, CERCAM, CFAP97D1, CHRND, CHTF18, CIP2A, CIT, CKS1B, CLDN6, CLDN7, COG7, COIL, CPAP, CSF3R, CSH2, CSNK2A1, CTBP2, CTDNEP1, CTU1, CYB5R4, DAZAP1, DDRGK1, DDX19B, DDX39B, DERL2,
DFFB, DGCR6, DHX38, DIAPH3, DIDO1, DNAJA1, DNM1, DOCK6, DPF2, DPPA3, DROSHA, DTD2, EAF1, EBI3, EFR3A, EIF3J, EIF4EBP2, ELL3, ELP4, EME2, EML2-AS1, ENSA, ENY2, ESCO2, EXOC2,
FAAP20, FAM174C, FAM181A, FAM229A, FANCA, FANCM, FBXO28, FBXW9, FEM1A, FIG4, FIGNL1, FIS1, FLII, FLYWCH1, FNDC10, FNDC11, FOSL2, FOXM1, GABPB1, GAS2L2, GDF1, GFPT1, GLRX3, GMEB1, GNG13,
GOLGA6L10, GON4L, GPATCH8, GPR137, GPR179, GPR61, GTF2F1, GTF2H5, GTF2I, H2AC17, H2AC18, H2BC10, H2BC15, H2BC18, H2BC21, HAP1, HAX1, HBS1L, HCFC1R1, HCRTR1, HNF1B, HROB, HSD11B2, IL17C, INO80B,
INS, IQCC, ISYNA1, JHY, KCNJ4, KCTD10, KCTD2, KDSR, KIDINS220, KIF20A, KLC3, KMT2B, KMT2D, KRTAP5-9, KXD1, LCMT2, LCN10, LCN8, LIN52, LIN54, LMAN2, LPAR2, LRRC45, LRRC56, LYRM9,
MAPK15, MBD3, MDC1, MDM2, MEAF6, MECOM, MED16, MED24, MED25, MED31, MEMO1, MEX3A, MGA, MGAT1, MICOS13, MMP28, MPZL1, MRPL51, MSH2, MSH6, MSL1, MVB12A, MXRA7, MYCBP, MZF1,
NAA30, NAA40, NAGLU, NANOS3, NAPRT, NBPF15, NCOA6, NFATC2IP, NFKB2, NLRP13, NME2, NOTO, NPIPA5, NR0B2, NSRP1, NT5C, NUFIP1, NXT1, ODR4, OGA, OGFOD1, OR3A3, OR6C6, OSBP, OVOL2,
P2RX2, PAGR1, PALB2, PANK3, PAQR4, PAX8, PCNT, PDCD6IP, PDS5A, PDZK1IP1, PEX1, PEX26, PFDN4, PGM3, PGPEP1, PIGH, PLEC, PLIN4, PMM2, PNISR, PNPLA2, POLR1G, PPIB, PPME1, PRKAR2A,
PROCA1, PRODH, PRODH2, PRR7, PRX, PSAT1, PSME3, PSPC1, PTGES2, PTMA, PTTG1, PXN, QRICH1, RAB26, RAB34, RAB35, RABAC1, RAD1, RAD54L, RASSF5, RBM27, RBM33, RER1, RHBDF1, RHNO1,
RHPN1, RIF1, RNASEH2A, RNF181, RPIA, RPL22L1, SACK1E, SAMHD1, SCAF4, SEPHS1, SERF2, SETD5, SH3GL1, SIVA1, SKIC2, SKIC3, SLBP, SLC25A22, SLC25A25, SLC2A1, SLC39A10, SLX4, SMARCA4, SMG8, SNED1,
SNRPA, SNRPB2, SNX22, SOCS3, SOX10, SPAG5, SPDYE1, SRRD, STAMBP, STRA13, STUB1, STX10, SUPT7L, SYT5, TAF12, TAF3, TAF4, TAF6L, TBL1XR1, TBP, TEPSIN, TIGD5, TIPRL, TLCD1, TM7SF2,
TMEM127, TMEM240, TMEM82, TMEM97, TNFRSF12A, TOP1MT, TOX4, TPM4, TRAPPC2L, TREML2, TRIM49C, TRIP12, TRIT1, TRNP1, TRPM5, TTF1, TUB, TUBB4B, UBE2G2, UBE2Q1, UCN, UIMC1, UNC119, UPF3A, USH1G,
USP6, UXS1, VAC14, VPS72, VSIG10L, VWA1, WBP1L, WBP4, WDR48, WDR93, WDTC1, WRAP53, XPOT, XPR1, XYLT2, ZACN, ZBTB45, ZBTB7A, ZC3H12A, ZC3H3, ZC3H4, ZCCHC17, ZFP36L1, ZFR2, ZGRF1,
ZMYND10, ZNF133, ZNF24, ZNF335, ZNF511, ZNF629, ZNF696
